Organism: Homo sapiens
Source: GenCC gene-disease validity submissions

Genes (1):
- ITGA2B (integrin subunit alpha 2b): strong (autosomal recessive, Labcorp Genetics (formerly Invitae)) PMID:273800 PMID:21917754; strong (autosomal recessive, PanelApp Australia) PMID:1638023 PMID:8282784

Disease: Glanzmann thrombasthenia 1
Identifier: MONDO:0031332
